Organism: Dictyostelium discoideum
Source: Gene Ontology annotations
Aspect: molecular function
Evidence codes: IEA electronic annotation

Genes annotated directly (1):
- ufc1 (ubiquitin-like post-translational modifier): enables, IEA

GO term: UFM1 conjugating enzyme activity
Isoenergetic transfer of UFM1 from one protein to another via the reaction X-UFM1 + Y = Y-UFM1 + X, where both the X-UFM1 and Y-UFM1 linkages are thioester bonds between the C-terminal amino acid of UFM1 and a sulfhydryl side group of a cysteine residue.
Identifier: GO:0061657
Parent terms: is a ubiquitin-like protein conjugating enzyme activity; is a UFM1 transferase activity
